ERI3
Homo sapiens, miEAA, NPInter mature

microRNAs (13):
hsa-miR-455-3p, hsa-miR-337-3p, hsa-miR-632, hsa-miR-1913, hsa-miR-324-3p, hsa-miR-339-3p, hsa-miR-1267, hsa-miR-10b-3p, hsa-miR-2115-3p, hsa-miR-654-3p, hsa-miR-10a-3p, hsa-miR-4288, hsa-miR-876-5p
